Organism: Homo sapiens
Source: Harmonizome dataset HPO Gene-Disease Associations
Set type: phenotype
Association: gene-phenotype associations by mapping disease genes to disease phenotypes
Measurement: association by data aggregation

Genes (8):
ASPM, HSD17B4, ASNS, TUBB2B, B3GNT1, SNAP29, TUBB, ARHGAP31

Set: cortical dysplasia
The presence of developmental dysplasia of the cerebral cortex. (Human Phenotype Ontology, HP_0002539)
Link: http://compbio.charite.de/hpoweb/showterm?id=HP:0002539
